Organism: Homo sapiens
Source: ChEA3 tissue library, urinary
Content: genes co-expressed with the factor in samples of this tissue

Co-expressed genes (300):
MTSS2, PCSK9, TM9SF4, GANAB, CLSTN1, ZDHHC7, PRKCSH, YBX2, ICAM5, AGRN, GMEB2, MOGS, DHCR7, ACTG1P4, LEMD2, LSM14B, DENND4B, SYNGR3, SLC75A1, FOXE1, HSF1, RTN4R, CHKB-CPT1B, BAG6, NCOR2,
AP3D1, SREBF1, GGT7, MMP15, MKNK2, ATP13A1, LMF2, ZMIZ2, SYCP2, TPRA1, LRSAM1, PPP1R26, IGSF8, TRIP10, RNF31, REXO1, ZNF865, KLF16, CSNK1G2, POLRMT, INTS1, NDOR1, CIZ1, DCAF15, TEX19,
ATXN7L3, MID1IP1, SCD, IRX4, RBCK1, DGCR2, HCG4B, PTPN23, LDLR, XAB2, SMC1B, RP4-669L17.8, ARFGAP1, TMEM259, DDR1, C10orf55, TRAF7, TLE1, SHKBP1, FLII, FZR1, PCSK4, AC005077.14, SEC24C, ABCA7,
BCL9L, LLGL1, SBNO2, ARHGAP40, SEZ6L2, PCNX3, PIGT, ATG9A, FOXO6, GBF1, MNMIP1, REEP4, PIK3R2, PNPLA6, RXRB, QSOX2, PLEKHG4, SBF1, SLCO4A1, HLA-H, SUPT5H, TAF6, LPCAT4, PPP6R1, PTBP1,
CAMK2N2, RP11-5A19.5, CNNM4, VPS37C, HDAC10, LONRF2P1, DVL3, LOC440461, CBX8, CALR, GIT1, ZDHHC8, DDOST, ABCA2, TMEM74B, ASIC1, SF3A2, TPCN1, TBC1D25, MLLT1, DHCR24, PLXNB2, HLA-K, CEP170B, FBXL6,
ZNF579, GYS1, TSSK6, CPSF1, ITGA3, CC2D1A, STAG3, SCRIB, ABHD16B, SBK2, TMEM94, PEDS1-UBE2V1, GRIK5, ASAP3, CNOT12, SYVN1, RAVER1, MEX3D, MEGF8, OTX1, LTBP4, GTF2H4, BORCS8-MEF2B, INPPL1, ZC3H3,
MGAT5B, SMPD4, GPAT2, PBX4, PIGO, CCHCR1, STRN4, PCIF1, STARD3, NR2F6, MED16, DVL1, SOX12, PIP5K1C, ADCK5, REPIN1, ADRB2, MED25, CTD-2192J16.22, NELFB, TAB1, AP2A1, KIFC2, FHOD1, UPF1,
SNAPC4, GRN, MAP7D1, SEC61A1, KLHL17, LDB1, NCLN, GRIN2D, TVP23C-CDRT4, CDC42BPB, SUN1, TRAPPC14, DUSP5P1, AMPD2, RUSF1, ENTPD6, PIP4P1, CH17-431G21.1, CANT1, IGFN1, TMEM184B, TYK2, TRIM46, ELK1, QPCTL,
LRRN4, SLC22A31, PRSS53, KLC2, CEBPB, BAZ2A, NPDC1, RP11-261C10.7, ARHGAP39, AC004951.5, ATG2A, POLDIP3, SPEG, NACC1, ZNF319, TCF3, TAF1C, ALG12, OTUD5, NRM, GPR156, SEC16A, RTEL1-TNFRSF6B, CPNE7, TFE3,
BTBD2, PACSIN3, ATF6B, SH3GL1, CIC, SART1, DLL3, GPR107, SLC39A7, ACTR1B, LRRC20, LONP1, RAB40C, XXBAC-BPG246D15.9, WIZ, AJUBA, FZD2, TAFAZZIN, STK11, EPHA2, RALY, CRTC2, NADK, ABHD12, CHRM4,
NXPH4, LLNLF-176F2.1, MAP2K2, TRAF4, AC008268.2, USP20, VAC14, PPP1R3G, CNNM3, RELA, DHX38, MBTPS1, PLEKHM2, ITPKA, PODXL2, RP11-274B21.4, ZBTB22, HS3ST3A1, LSR, LAMA5, TMEM201, GTPBP2, DRC10, AC093838.4, FASN,
ZNF335, CHERP, NECTIN2, MAN2B1, TMEM63B, SYNGR1, IL23A, ZNF784, ZNF646, RPL28, APMAP, MAST2, TMEM214, WASH7P, BRME1, GGA3, NCKIPSD, MIGA2, HNRNPUL1, ARRDC1, HYOU1, BSG, CNTNAP1, HNRNPL, CNOT3

Transcription factor: SREBF2 (sterol regulatory element binding transcription factor 2)
